Organism: Homo sapiens
Source: Enrichr library CellMarker 2024
Set type: marker genes of a cell type
Resource: http://bio-bigdata.hrbmu.edu.cn/CellMarker/

Genes (79):
APPBP2 ARGLU1 ATP10D BNIP1 BST2 BTNL9 CCDC85B CCL14 CD14 CD34 CD4 CDC73 CDH5 CDKL1 CHD4 CLEC1B CLEC2B CLEC4G CLEC4M CRBN CRHBP CTSL DCLRE1C DIPK2A DLG1
DLK1 DNASE1L3 DOCK1 DUSP5 DYNLL1 EFNB2 ENG F8 FCN2 FCN3 FILIP1 FOSB FXYD6 GBP4 GGA2 GNG11 HES1 HYI ICAM1 IL1R1 IL33 KDR KIF1B KLHL28 LDB2
LYVE1 MCAM MCM3AP MEF2C MFN1 MGAT5 MPZL3 MRC1 OIT3 PECAM1 PIK3C2A PLPP3 PPWD1 PTPRC RASGEF1B RASGRP3 RELN RIN2 SECISBP2L STAB1 STAB2 STRN3 TCF12 TEX264 TFRC
TRAPPC11 TSPAN7 USP48 VWF

Gene set: Endothelial Cell Liver Human
